FIGLA (folliculogenesis specific bHLH transcription factor)
Homo sapiens, ChEA3, ARCHS4 co-expression library

Content: the 300 genes whose expression follows the factor's most closely across public RNA-seq samples

Co-expressed genes (300):
OR8G5 GDF9 OOSP2 NLRP13 ZP4 OOEP CFAP58 ACTL8 EBLN1 DPPA3P2 IGHEP1 TUBB8P7 DPPA5 ZP2 DPPA3 KPNA7 NLRP4 NLRP9 ACCSL TRIM77 EIF4A3P1 TUBB7P WEE2 BCL2L10 TUBB8B
PADI6 NCAPD2P1 TUBBP5 ZNF840P IL17B IZUMO1R SSU72L3 BOD1 BTG4 ZAR1L ABCC6P1 OOSP1 KHDC3L ZP3 TRIM77BP TUBB8P4 TUBB8P10 NLRP11 TUBB8P9 FAM220A HSF2BP PKD1L3 TPRXL REC114 PCP4L1
TUBB8 HNRNPA1P8 RPL23AP68 FOXR1 TUBB8P6 DNMT1 NLRP5 GEMIN5 BMP15 ADAD1 MBD3L2 GTF2A1L SPDYC LEUTX PTTG1 TCL1A PABPN1L SLC6A5 C1DP4 ZAR1 ZC2HC1B PRAMEF11 TECTA OR4F2P MBD3L5
SOHLH2 SH2D4A PAIP1 MSRA ARMC2 FUCA1P1 PROSER1 PRAMEF4 KHDC1P1 H1-8 RIIAD1 GPR39 TLE6 MKRN6P PDE8B PRAMEF5 OR1N1 NAA11 SSU72L5 PRAMEF25 ZSCAN5B TENT4A SUPT20HL2 FAM228A SVOPL
TUBB8P8 MOS OR51A8P H1-1 PRAMEF22 HPF1 FAM13A SLC38A8 PARL DUXA ALG1L15P UNC13C OTX2 AURKC AURKA OR8G3 GNA14 ZNF215 C1DP2 OR4F21 MBD3L4 CDK7 PCNA OR2M3 CNBD1
HNRNPCL3 PRAMEF9 PRAMEF15 SSU72L6 DLGAP5 ZNF735 HENMT1 DCDC2 RBM46 ZSWIM3 OR1E2 TPRX2 SKOR1 CCNB3 PNLDC1 PRAMEF19 TPRX1 TUBB8P11 MICAL2 GABRR3 USP2 TDRD1 FOXO1B SAXO1 OR4F8P
UHRF1 RNF34 NANOS1 DUXB IPO8 MTCO1P43 CCDC27 PRAMEF6 PLEK2 UBE2Q2 BRDT PHEX BMP6 MTMR3 SSU72L2 SOX15 STAG3 DEPDC7 CYP2C60P ASS1P11 PRAMEF18 ZNF723 UNKL SSU72L4 ZP1
HDGFL1 FAM90A24 RBMX2 KCNK9 FTHL17 KDM1B HHLA2 PRR15 ARB2BP CCZ1B COX4I2 GGACT EIF3KP2 LYPD4 ESCO2 NLRP8 HNRNPCL4 NSMCE4A ZNF155 NPM2 IQUB FAM90A12 SKP2 DPRX ZSCAN4
CCNE1 DMRTB1 TRIM60 OR7E24 CCDC25 EIF4E1B TUBA4B SASS6 DNM1P49 ASTL EMX1 OCM2 RNF38 TNFSF12-TNFSF13 CLK3P2 KLF17 CNNM2 CCZ1 SPATA2 CCDC73 SH2D4B UBTFL5 GLYATL3 SLC6A21P COX8C
CUL5 IWS1 NLRP2 FKBP6 MAJIN HPSE2 DCDC2C PRR23B TRIM64FP NLRP14 OR5A1 FBXW12 GAB1 TUBAL3 HIPK4 GNAT2 PRDM10 FTLP18 WFDC10A PRSS58 GYG1 LDHAL6A TRPC7 ZIM3 TOPAZ1
NOBOX UCMA CCNYL1 TAFA4 CCDC15 KHDC1L MBD3L3 RADIL HYLS1 ZFPM2 ESRP1 SUGCT TDRD6 TACC3 B3GNT2 GPR37 CHAF1A OXT SPDL1 ZNF280A TULP3 GRB7 GOLGA2P8 PRAMEF20 HNRNPCL1
PRELID3BP4 PRAMEF26 CHEK1 PDCL3 EYA1 PDE6C OR2T4 MEIKIN SYCP2 OR5P3 DAZL ARGFX PRAMEF30P SLC5A11 DAW1 EIF4ENIF1 GTSF1 ALOXE3 HNRNPCL2 CCNB1 PRAMEF17 UBTFL3 LIMA1 ZFAND2A POLB
